Relations of Homo sapiens NR5A1 in MSigDB transcription factor motif sets, through Pathway Commons

NR5A1 has its expression controlled by ARNT; EGR1; EGR2; EGR3; GATA1; GATA3; GFI1; MAX; MAZ; MYC; MYCN; NFE2L2; NR1H3; PAX4; REPIN1; TCF12; TFAP4.